nickel cation transmembrane transport
Canis lupus familiaris, Gene Ontology annotations

The directed movement of nickel (Ni) cations across a membrane by means of some agent such as a transporter or pore.

Identifier: GO:0035444
Synonyms: nickel cation membrane transport
Parent terms: is a nickel cation transport; is a monoatomic cation transmembrane transport
Aspect: biological process
Evidence codes: IEA electronic annotation

Genes annotated directly (1):
- SLC11A2 (solute carrier family 11 member 2): involved in, IEA
